Transcription factor: ZNF101 (zinc finger protein 101)
Species: Homo sapiens
Database: ChEA3 tissue library, retina
Content: genes co-expressed with the factor in samples of this tissue

Co-expressed genes (300):
ZNF347, MCOLN2, TPM3P9, RAD51D, ZNF850, ZNF200, CRYBB2P1, ZNF26, KIR3DX1, KIAA2012, EPPIN, ANXA13, ZNF562, LRRC74B, NEDD4, ZNF442, SLC35E3, HYKK, RP11-9J18.1, TCAF2, TAC4, NXNL2, GPR82, APELA, USHBP1,
LHFPL5, AC008072.1, COL28A1, SKINT1L, RP11-307A17.2, TPRXL, RP11-167N24.3, POTEC, AL356289.1, CHST12, GK5, ARHGAP15, PRDM7, LPAL2, ZNF774, RP11-386I23.1, AC004980.9, CA5A, SH2D3A, TNFRSF9, CYP4F8, TTC34, TBC1D8B, TRPM8, RP5-1000K24.2,
EFCAB5, SPN, DIPK2B, NOS1, AP002962.1, HTN3, MTND6P14, LMNTD1, WHAMMP2, ATAD3C, SRD5A1, ANKRD20A19P, PLA2G2D, RP11-749H20.3, CTC-281F24.3, NANOG, ATP10B, CLEC4E, SPATA6L, PCDHA4, AC079248.1, SLC25A45, CNR2, RP11-402K9.1, C4orf36,
OR7E94P, APOL6, CYB5R5, IQCF3, AL138479.3, AC073065.3, ADGRF2P, RP11-47I22.4, ABCA9, SULT1C5P, FBXO24, MTCYBP16, ZNF383, HELB, CFAP251, MTND5P3, ASB4, ACSM2B, RP11-286N22.8, SFT2D2, BTNL9, RP11-15J10.8, ANKLE1, CPN2, IDO2,
KCNV1, ZNF19, SULT2A1, KLHL6, ADGRF1, FRK, GLIPR1L2, TFPI, SULT1B1, AC079753.4, ASTN2, SHISAL2A, HTN1, LCLAT1, ATP9B, OPRM1, ABO, NECTIN4-AS1, EFCAB11, OR2A9P, LINC00680, OLA1P3, MORC4, CYP4F11, PPIAL4G,
TCEANC2, DYNAP, TAF8, TMEM45A, ZNF480, MS4A10, FAM241A, DELEC1, ACSM5P1, ZNF556, PATE4, FBXO15, SPATA2P1, ACSM2A, RHOH, CD226, VWA3B, WHAMMP3, PACRGL, MCM9, RPL3L, TMCO5B, KPNA5, PRKCH, SLFN12L,
FCRL5, INO80C, CCDC30, MTCO3P13, CCDC125, KLRD1, IL1RAP, UGT1A1, SRARP, TRGV8, MYORG, AKR1B15, CEACAM22P, BORCS8, TSLIG3C, TAT, FFAR4, CYB5R4, SLC27A5, RP11-128B16.5, C4BPB, SLC11A1, FAM153CP, PCDHB1, LDHAL6CP,
SPINK9, RP11-526A4.1, KCNJ5, HTRA4, AL049794.1, PLA2G7, OLR1, AP005901.1, XAF1, CYP46A1, SPP2, CD84, RP11-74M13.4, C8orf34, DPPA4, FIRRM, LRRC77P, SEL1L2, MOBP, TMPRSS11BNL, ZNF829, ANKRD20A3P, PPP5D1P, OR4A14P, KYNU,
RPS4XP5, C5AR2, GOLGA2P11, DNAH3, FMO5, ST13P12, TBC1D32, FUT1, CDH26, GYG2P1, MIPOL1, ZNF506, KIR2DL3, CD1A, SHC4, PRND, HNRNPA1P54, OTOA, RP11-44F14.1, TMEM213, CCDC122, CCL28, SPC25, PATE2, TNIP3,
RP11-455G16.1, APOL4, ASB3, SLC19A4P, CFAP54, TAMM41, MOSPD2, FBXL18, TMC2, ALG11, CYP2C9, ITIH6, B4GALT4, IGSF6, AL596220.1, CFAP69, LINC02898, MORN3, EFCAB12, DUX4, ERVW-1, ZNF788P, IGFL2, ZNF430, MTND1P15,
CTCFL, TMEM212, IKZF3, TPH2, ZDHHC15, RP11-44D5.1, TMEM236, PGBD4, ARL11, RP3-454G6.2, MOGAT3, MTND5P32, MIA2, GRAMD4P3, CTD-2521M24.4, CCDC169, FCGR2B, SIGLEC10, SLC35D4, XRCC2, MTCO3P17, CCDC144A, BMS1P8, CATSPERB, NME7,
ANKRD26P1, BLK, CECR7, TMEM182, HLA-DQA1, RDH16, MROH7, RP11-368M16.3, BLOC1S6, MAB21L3, FAM180B, ACSF3, TLR10, MTND5P35, ADAM32, SUCLG2P4, CHP2, MUC17, ADAMTS4, C2orf92, MTATP6P19, MTO1, RP11-159F24.2, EFCAB3, RPL7L1P10
